Organism: Mus musculus
Source: Enrichr library MGI Mammalian Phenotype Level 4 2024
Set type: genes associated with a phenotype
Resource: http://www.informatics.jax.org/

Genes (16):
Ncor2, Il2, Esr2, Zfpm1, Alox15, Esr1, Slc4a1, Bnip3l, Btk, Ndfip1, Flt3, Ptpn2, Ar, Spta1, Ociad1, Ptch2

Gene set: Abnormal Bone Marrow Cell Number MP:0000172
